# TG(16:0/16:0/20:1(11Z))[iso3]

Organism: Homo sapiens
Source: Harmonizome dataset HMDB Metabolites of Enzymes
Set type: metabolite
Association: protein-metabolite associations by manual literature curation
Measurement: association by literature curation

Genes (30):
PNLIPRP1, GPAT3, PNLIP, PNPLA4, LIPG, MTTP, MOGAT1, CPT1A, CPT2, PLB1, PNLIPRP2, CEL, MOGAT3, LIPE, DGAT2, LIPC, CPT1B, PLIN4, MOGAT2, LPL, PNPLA2, CES1, P4HB, LIPA, DGAT1,
PNLIPRP3, PNPLA3, APOC2, LIPF, MGLL

Link: http://www.hmdb.ca/metabolites/HMDB05361
